# G45504EY

Organism: Homo sapiens
Source: Enrichr library GlyGen Glycosylated Proteins 2022
Set type: proteins carrying a glycan
Resource: https://www.glygen.org/

Genes (13):
- ACE2 (angiotensin converting enzyme 2)
- APOB (apolipoprotein B)
- APOM (apolipoprotein M)
- CDH2 (cadherin 2)
- CP (ceruloplasmin)
- FSIP2 (fibrous sheath interacting protein 2)
- HP (haptoglobin)
- KIAA0232 (KIAA0232)
- KLK3 (kallikrein related peptidase 3)
- LAMP1 (lysosome associated membrane protein 1)
- MET (MET proto-oncogene, receptor tyrosine kinase)
- SERPINA1 (serpin family A member 1)
- SERPINA6 (serpin family A member 6)
